# molybdate ion transport

Organism: Danio rerio
Source: Gene Ontology annotations
Aspect: biological process
Evidence codes: IEA electronic annotation

The directed movement of molybdate (MoO4 2-) ions into, out of or within a cell, or between cells, by means of some agent such as a transporter or pore. Molybdate is the bivalent anion derived from molybdic acid.

Genes annotated directly (1):
- slc61a1 (solute carrier family 61 member 1): involved in, IEA

Identifier: GO:0015689
Parent terms: is a inorganic anion transport
